Organism: Mus musculus
Source: Alliance of Genome Resources disease annotations
Evidence codes: IEA electronic annotation

Associated genes (1):
- Ppp2r2b (protein phosphatase 2, regulatory subunit B, beta): implicated via orthology, IEA based on PPP2R2B (Hsa)

Disease: spinocerebellar ataxia 12
An autosomal dominant cerebellar ataxia that is characterized by minor ataxia and intention tremor, has material basis in CAG expansion of the PPP2R2B gene.
Identifier: DOID:0050962
Synonyms: PPP2R2B-related condition; PPP2R2B-related disorder; SCA12; spinocerebellar ataxia type 12
Parent terms: is a autosomal dominant cerebellar ataxia
